microRNA set: detoxification of mercury ion (GO:0050787)
Species: Homo sapiens
Database: miEAA, GO Annotations indirect mature

microRNAs (12):
hsa-miR-135b-3p, hsa-miR-203a-3p, hsa-miR-222-3p, hsa-miR-26b-5p, hsa-miR-3674, hsa-miR-3929, hsa-miR-4438, hsa-miR-4478, hsa-miR-5680, hsa-miR-6806-5p, hsa-miR-92a-3p, hsa-miR-92b-3p
